# response to stilbenoid

Organism: Macaca mulatta
Source: Gene Ontology annotations
Aspect: biological process
Evidence codes: IEA electronic annotation

Any process that results in a change in state or activity of a cell or an organism (in terms of movement, secretion, enzyme production, gene expression, etc.) as a result of exposure to a stilbenoid. Stilbenoids are secondary products of heartwood formation in trees that can act as phytoalexins. Stilbenoids are hydroxylated derivatives of stilbene. They belong to the family of phenylpropanoids and share most of their biosynthesis pathway with chalcones.

Genes annotated directly (3):
- IDI1 (isopentenyl-diphosphate delta isomerase 1): involved in, IEA
- APOA4 (apolipoprotein A4): involved in, IEA
- CD36 (CD36 molecule): involved in, IEA

Identifier: GO:0035634
Parent terms: is a response to chemical
